Organism: Caenorhabditis elegans
Source: Alliance of Genome Resources disease annotations
Evidence codes: IEA electronic annotation; IMP mutant phenotype

Associated genes (10):
- atx-2 (Ataxin-2 homolog;Sm domain-containing protein): implicated, IMP PMID:15342467
- atx-3 (Ataxin-3 homolog): implicated via orthology, IEA based on ATXN3 (Hsa)
- cca-1 (Voltage-dependent T-type calcium channel subunit alpha): implicated via orthology, IEA based on CACNA1G (Hsa)
- itr-1 (Inositol 1,4,5-trisphosphate receptor itr-1): implicated via orthology, IEA based on Itpr (Dme)
- K04F10.1 (AXH domain-containing protein): implicated via orthology, IEA based on ATXN1 (Hsa), Atx-1 (Dme)
- rab-3 (Ras-related protein Rab-3): implicated via orthology, IEA based on RAB3A (Hsa)
- shw-1 (BTB domain-containing protein): implicated via orthology, IEA based on KCNC3 (Hsa)
- sur-6 (Serine/threonine-protein phosphatase 2A regulatory subunit sur-6): implicated via orthology, IEA based on PPP2R2B (Hsa), tws (Dme)
- tbp-1 (TATA-box-binding protein): implicated via orthology, IEA based on TBP (Hsa)
- top-1 (DNA topoisomerase 1): implicated via orthology, IEA based on TOP1MT (Hsa)

Further genes annotated to more specific terms (37):
grdn-1, K06H7.8, cat-1, nep-2, M05D6.1, cat-2, F35C11.3, egl-27, vps-11, C56C10.6, zfh-2, T05C3.6, dab-1, camt-1, cdh-4, pnpt-1, chn-1, F09G2.8, kars-1, eef-2, let-756, nol-56, trp-1, puf-9, F54H5.2,
pkc-2, unc-70, tdp-1, tag-191, ttbk-7, gfat-1, bec-1, D2045.5, mgl-2, shl-1, spg-7, unc-2

Disease: autosomal dominant cerebellar ataxia
A cerebellar ataxia that has material basis in autosomal dominant inheritance.
Identifier: DOID:1441
Parent terms: is a autosomal dominant disease; is a cerebellar ataxia
Child terms with annotated genes: spinocerebellar ataxia 5 (1); spinocerebellar ataxia 1 (1); spinocerebellar ataxia 2 (1); spinocerebellar ataxia 6 (1); spinocerebellar ataxia 4 (1); spinocerebellar ataxia 11 (8); spinocerebellar ataxia 12 (1); spinocerebellar ataxia 13 (1); spinocerebellar ataxia 14 (1); spinocerebellar ataxia 15 (1); spinocerebellar ataxia 17 (1); spinocerebellar ataxia 19/22 (1); spinocerebellar ataxia 25 (1); spinocerebellar ataxia 26 (1); spinocerebellar ataxia 27A (1); spinocerebellar ataxia 28 (1); spinocerebellar ataxia 29 (1); spinocerebellar ataxia 31 (1); spinocerebellar ataxia 36 (1); spinocerebellar ataxia 37 (1); spinocerebellar ataxia 40 (1); hypomyelinating leukoencephalopathy (2); nonprogressive cerebellar ataxia with mental retardation (1); dentatorubral-pallidoluysian atrophy (1); spinocerebellar ataxia 27B (1); spinocerebellar ataxia 44 (1); spinocerebellar ataxia 45 (1); spinocerebellar ataxia 46 (2); cerebellar ataxia type 42 (1); cerebellar ataxia type 47 (1); cerebellar ataxia type 41 (1); cerebellar ataxia type 43 (1); cerebellar ataxia type 48 (1); Machado-Joseph disease (5)
